# PMC3938256 F1

Organism: Homo sapiens
Source: Enrichr library PFOCR Pathways 2023
Set type: genes read from a pathway figure of a published paper
Resource: https://pfocr.wikipathways.org/

Genes (19):
RAF1, PTEN, VEGFC, ITGA9, PTPN14, GJC2, FLT4, GATA2, FOXC2, GJA1, MET, KIF11, SOX18, PROX1, SOS1, MTOR, IKBKG, CCBE1, HGF

Study: PMC3938256
